Gene list: N-(3-(aminomethyl)benzyl)acetamidine
Species: Homo sapiens
Database: Harmonizome dataset CTD Gene-Chemical Interactions
Link: http://ctdbase.org/detail.go?type=chem&acc=C104820
Set type: chemical
Association: gene-chemical associations by manual literature curation
Measurement: association by literature curation

Genes (15):
HMOX1, ITGB2, IL1B, RAP2A, CYP1A1, BNIP3, IFNG, NOS2, TFRC, RAP1A, CAV1, TNF, MPO, AKT2, CYP1A2
